# MGI Mammalian Phenotype 2013

Organism: Homo sapiens
Source: Enrichr library Enrichr Libraries Most Popular Genes
Set type: genes that appear most often in gene set libraries or data types
Resource: http://amp.pharm.mssm.edu/Enrichr

Genes (100):
ADAM17, AHR, APC, APOE, ATF2, BMAL1, BMP4, BMPR1A, BRCA1, BRCA2, CAV1, CCL2, CCR2, CDKN1A, CDKN1B, CDKN1C, CDKN2A, CEBPA, CEBPB, CFTR, CHUK, COL1A1, CREBBP, CSF1, CTNNB1,
DICER1, DMD, DRD2, E2F1, EDNRB, EGFR, EGR1, ERCC1, ESR1, ESR2, FAS, FBN1, FGFR1, FGFR2, FOXA2, FOXC1, FOXP3, GATA3, GJA1, GLI3, GNAS, HIF1A, HPRT1, IDUA, IFNG,
IGF1R, IL10, IL6, IL6ST, ITGB1, ITGB3, KIT, KITLG, KRAS, LEP, LEPR, LMNA, LYST, MEOX2, MITF, MMP9, NF1, NOS1, NOS2, NOS3, PAX3, PAX6, PDGFRA, PKD1, PPARG,
PSAP, PSEN1, PTEN, PTGS2, PTPN11, RB1, RELB, RXRA, SHH, SIRT1, SMN1, SOD2, SOX2, SPP1, STAT3, STK11, TERC, TGFB1, THRA, TLR4, TNFRSF1A, TP53, TRP63, VDR, VEGFA
